Compound: S-NITROSOGLUTATHIONE
Species: Homo sapiens
Database: Probes & Drugs

Targets (6):
- MAPT (microtubule associated protein tau): biochemical pActivity 4.62
- LMNA (lamin A/C): biochemical pActivity 5.25
- KMT2A (lysine methyltransferase 2A): biochemical pActivity 4.1
- PMP22 (peripheral myelin protein 22): biochemical pActivity 4.02
- KDM4E (lysine demethylase 4E): biochemical pActivity 4.45
- BLM (BLM RecQ like helicase): biochemical pActivity 7.7
